Organism: Xenopus tropicalis
Source: Gene Ontology annotations
Aspect: molecular function
Evidence codes: IBA biological aspect of ancestor; IEA electronic annotation

Genes annotated directly (1):
- asns: enables, IEA; IBA

GO term: asparagine synthase (glutamine-hydrolyzing) activity
Catalysis of the reaction: ATP + L-aspartate + L-glutamine = AMP + diphosphate + L-asparagine + L-glutamate.
Identifier: GO:0004066
Parent terms: is a carbon-nitrogen ligase activity, with glutamine as amido-N-donor
